GO term: alpha-1,6-mannosylglycoprotein 6-beta-N-acetylglucosaminyltransferase activity
Species: Caenorhabditis elegans
Database: Gene Ontology annotations
Description: Catalysis of the reaction: UDP-N-acetyl-D-glucosamine + N-acetyl-beta-D-glucosaminyl-1,2-alpha-D-mannosyl-1,3(6)-(N-acetyl-beta-D-glucosaminyl-1,2-alpha-D-mannosyl,1,6(3))-beta-D-mannosyl-1,4-N-acetyl-beta-D-glucosaminyl-R = UDP + N-acetyl-beta-D-glucosaminyl-1,2-(N-acetyl-beta-D-glucosaminyl-1,6)-1,2-alpha-D-mannosyl-1,3(6)-(N-acetyl-beta-D-glucosaminyl-1,2-alpha-D-mannosyl-1,6(3))-beta-D-mannosyl-1,4-N-acetyl-beta-D-glucosaminyl-R. Only branched mannose glycopeptides with non-reducing N-acetylglucosamine terminal residues act as acceptors.
Identifier: GO:0030144
Synonyms: alpha-1,3(6)-mannosylglycoprotein beta-1,6-N-acetylglucosaminyltransferase activity; alpha-1,6-mannosyl-glycoprotein 6-beta-N-acetylglucosaminyltransferase activity
Parent terms: is a acetylglucosaminyltransferase activity; is a catalytic activity, acting on a glycoprotein
Aspect: molecular function
Evidence codes: IBA biological aspect of ancestor; IEA electronic annotation

Genes annotated directly (1):
- gly-2 (Alpha-1,6-mannosylglycoprotein 6-beta-N-acetylglucosaminyltransferase): enables, IEA; IBA
